Relations of Homo sapiens ZNF775 in curated interaction databases, through Pathway Commons

ZNF775 interacts with CACNG5 (IntAct/BioGRID) [PMID 28514442, 33961781]; CARD10 (IntAct/BioGRID) [PMID 32296183]; CEP70 (IntAct/BioGRID) [PMID 32296183]; CYSRT1 (IntAct/BioGRID) [PMID 32296183]; DAP3 (IntAct/BioGRID) [PMID 30021884]; DVL3 (IntAct/BioGRID) [PMID 32296183]; EHMT2 (IntAct/BioGRID) [PMID 32296183]; FAM9A (IntAct/BioGRID) [PMID 32296183]; FES (IntAct/BioGRID) [PMID 21900206]; KRTAP10-8 (IntAct/BioGRID) [PMID 32296183]; LTBP2 (BioGRID) [PMID 33961781]; MAP3K20 (IntAct/BioGRID) [PMID 21900206]; MAPK6 (IntAct/BioGRID) [PMID 21900206]; MTUS2 (IntAct/BioGRID) [PMID 32296183]; NOTCH2 (BioGRID) [PMID 33961781]; OSGEP (IntAct/BioGRID) [PMID 21900206]; PPP2CB (IntAct/BioGRID) [PMID 21900206]; PTX3 (BioGRID) [PMID 33961781]; RNF123 (BioGRID) [PMID 29676528]; RPS6KA5 (IntAct/BioGRID) [PMID 21900206]; TRIM55 (IntAct/BioGRID) [PMID 31391242]; TRIM63 (IntAct/BioGRID) [PMID 31391242]; TSPYL2 (IntAct/BioGRID) [PMID 32296183]; ZRANB1 (IntAct/BioGRID) [PMID 32296183].